Compound: WAY-635177
Species: Homo sapiens
Database: Probes & Drugs

Targets (7):
- FFP: biochemical pActivity 4.2
- GAA (alpha glucosidase): biochemical pActivity 4.6
- GBA1 (glucosylceramidase beta 1): biochemical pActivity 4.25
- KDM4E (lysine demethylase 4E): biochemical pActivity 4.6
- MAPT (microtubule associated protein tau): biochemical pActivity 4.85
- RECQL (RecQ like helicase): biochemical pActivity 4.45
- TGR: biochemical pActivity 4.35
